Organism: Danio rerio
Source: Alliance of Genome Resources disease annotations
Evidence codes: IEA electronic annotation

Associated genes (4):
- lmna (lamin A): implicated via orthology, IEA based on LMNA (Hsa), LamC (Dme)
- lmnb1 (lamin B1): implicated via orthology, IEA based on LamC (Dme)
- lmnb2 (lamin B2): implicated via orthology, IEA based on LamC (Dme)
- lmnl3 (lamin L3): implicated via orthology, IEA based on LamC (Dme)

Disease: autosomal recessive Emery-Dreifuss muscular dystrophy 3
An Emery-Dreifuss muscular dystrophy that has material basis in an autosomal recessive mutation of the LMNA gene on chromosome 1q22.
Identifier: DOID:0070248
Synonyms: atypical Emery-Dreifuss muscular dystrophy, autosomal recessive; EDMD3
Parent terms: is a autosomal recessive disease; is a Autosomal Emery-Dreifuss Muscular Dystrophy
